ZBED1 (Homo sapiens): relations recorded in curated interaction databases

ZBED1 interacts with AHCY (IntAct) [PMID 28877994]; AIRIM (IntAct/BioGRID) [PMID 21516116, 25416956, 32296183]; ALOXE3 (BioGRID) [PMID 33961781]; AMOTL2 (IntAct/BioGRID) [PMID 25416956]; ATP6V1B1 (BioGRID) [PMID 22939629]; ATP6V1B2 (BioGRID) [PMID 22939629]; ATRX (BioGRID) [PMID 22021382]; CALM1 (BioGRID) [PMID 33961781]; CALM2 (BioGRID) [PMID 33961781]; CALM3 (BioGRID) [PMID 33961781]; CBX4 (BioGRID) [PMID 27068747]; CCDC13 (IntAct/BioGRID) [PMID 32296183]; CDC37 (IntAct/BioGRID) [PMID 32296183]; CDK7 (IntAct/BioGRID) [PMID 28514442, 33961781]; CHD3 (BioGRID) [PMID 27068747]; CREG1 (IntAct/BioGRID) [PMID 28514442, 33961781]; CSTF1 (IntAct/BioGRID) [PMID 28514442, 33961781]; CTNNAL1 (IntAct/BioGRID) [PMID 32296183]; CTTN (IntAct) [PMID 28877994]; DGCR6 (BioGRID) [PMID 24722188]; DHRSX (IntAct/BioGRID) [PMID 26186194, 28514442, 33961781]; EFHC1 (IntAct/BioGRID) [PMID 25910212, 32296183]; FABP4 (IntAct/BioGRID) [PMID 21900206]; FAM124B (IntAct/BioGRID) [PMID 32296183]; FANCG (IntAct/BioGRID/HPRD) [PMID 10688190, 16189514, 19447967].
ZBED1 interacts with FNDC11 (IntAct/BioGRID) [PMID 32296183]; GATAD2B (IntAct/BioGRID) [PMID 28514442, 33961781]; GDAP2 (IntAct/BioGRID) [PMID 28514442, 33961781]; GGACT (IntAct/BioGRID) [PMID 32296183]; GORASP2 (IntAct/BioGRID) [PMID 32296183]; GPN1 (IntAct/BioGRID) [PMID 16189514]; GPSM1 (IntAct/BioGRID/HPRD) [PMID 16189514]; KDM1A (IntAct/BioGRID) [PMID 21516116, 32296183]; KIFC3 (IntAct/BioGRID) [PMID 32296183]; KLHL40 (IntAct/BioGRID) [PMID 25416956]; LCMT2 (BioGRID) [PMID 33961781]; LCN2 (IntAct/BioGRID) [PMID 32296183]; LNX1 (IntAct/BioGRID) [PMID 32296183]; LRRC20 (IntAct/BioGRID) [PMID 25416956, 32296183]; MAD2L2 (IntAct/BioGRID) [PMID 32296183]; MAGEB2 (IntAct/BioGRID) [PMID 32296183]; MBD3 (IntAct/BioGRID) [PMID 28514442, 33961781]; MKKS (IntAct/BioGRID) [PMID 32296183]; MLH1 (IntAct/BioGRID) [PMID 27229929]; MPST (IntAct/BioGRID) [PMID 32296183]; MST1R (IntAct/BioGRID) [PMID 35384245]; MTA2 (IntAct/BioGRID) [PMID 28514442, 33961781]; MYO15B (BioGRID) [PMID 32296183]; NAPA (IntAct) [PMID 28877994]; NAPG (IntAct) [PMID 28877994].
ZBED1 interacts with NCDN (IntAct/BioGRID) [PMID 32296183]; NHERF1 (BioGRID) [PMID 33961781]; NHERF2 (BioGRID) [PMID 33961781]; NIF3L1 (IntAct/BioGRID) [PMID 16189514]; NIP7 (IntAct/BioGRID/HPRD) [PMID 16189514]; NTAQ1 (IntAct/BioGRID) [PMID 32296183]; NUDT18 (IntAct/BioGRID/HPRD) [PMID 16189514]; PAX6 (IntAct/BioGRID) [PMID 32296183]; PDZK1 (BioGRID) [PMID 28514442, 33961781]; PDZK1P1 (IntAct) [PMID 28514442]; PGRMC2 (HPRD) [PMID 16189514]; PHGDH (IntAct) [PMID 28877994]; PIAS1 (BioGRID) [PMID 27068747]; PIAS2 (IntAct/BioGRID) [PMID 25416956]; PICK1 (IntAct/BioGRID) [PMID 32296183]; PLEKHA7 (IntAct) [PMID 28877994]; POLE2 (IntAct/BioGRID) [PMID 32296183]; POLR1C (IntAct/BioGRID) [PMID 32296183]; PRKAA1 (IntAct/BioGRID) [PMID 25416956]; PRKAR1A (IntAct/BioGRID) [PMID 21900206, 26186194, 28514442, 33961781]; PSAP (IntAct/BioGRID/HPRD) [PMID 16713569, 32296183]; RANBP9 (BioGRID) [PMID 27068747]; RENBP (IntAct/BioGRID/HPRD) [PMID 16189514]; RIN1 (IntAct/BioGRID) [PMID 32296183]; RPN1 (IntAct) [PMID 28877994].
ZBED1 interacts with RPRD1B (IntAct) [PMID 28877994]; RPSA (IntAct) [PMID 28877994]; RRBP1 (IntAct) [PMID 28877994]; RSPRY1 (IntAct) [PMID 28877994]; S100A2 (BioGRID) [PMID 33961781]; S100A4 (BioGRID) [PMID 33961781]; S100B (BioGRID) [PMID 33961781]; SAFB (IntAct) [PMID 28877994]; SDC4 (IntAct) [PMID 28877994]; SEC13 (IntAct) [PMID 28877994]; SEC23A (IntAct) [PMID 28877994]; SEC23B (IntAct) [PMID 28877994]; SEC24C (IntAct) [PMID 28877994]; SEH1L (IntAct) [PMID 28877994]; SEMA7A (IntAct) [PMID 28877994]; SEPHS1 (IntAct) [PMID 28877994]; SEPTIN2 (IntAct) [PMID 28877994]; SEPTIN7 (IntAct) [PMID 28877994]; SERPINH1 (IntAct) [PMID 28877994]; SET (IntAct) [PMID 28877994]; SETD1A (IntAct) [PMID 28877994]; SF1 (IntAct) [PMID 28877994]; SFPQ (IntAct) [PMID 28877994]; SGF29 (IntAct) [PMID 28877994]; SGTA (IntAct) [PMID 28877994].
ZBED1 interacts with SH3GL1 (IntAct) [PMID 28877994]; SH3KBP1 (IntAct) [PMID 28877994]; SHKBP1 (IntAct) [PMID 28877994]; SIPA1L3 (IntAct) [PMID 28877994]; SLBP (IntAct) [PMID 28877994]; SMN1 (IntAct) [PMID 28877994]; SMN2 (IntAct) [PMID 28877994]; SMTN (IntAct) [PMID 28877994]; SNRNP70 (IntAct) [PMID 28877994]; SNW1 (IntAct) [PMID 28877994]; SNX27 (BioGRID) [PMID 34315543]; SNX9 (IntAct) [PMID 28877994]; SORBS1 (IntAct) [PMID 28877994]; SORBS2 (IntAct) [PMID 28877994]; SORBS3 (IntAct/BioGRID/HPRD) [PMID 16189514]; SPAG9 (IntAct/BioGRID) [PMID 28514442, 33961781]; SPEF1 (IntAct/BioGRID/HPRD) [PMID 16189514, 33961781]; SPINT1 (IntAct) [PMID 28877994]; SPTAN1 (IntAct) [PMID 28877994]; SPTBN1 (IntAct) [PMID 28877994]; SQSTM1 (IntAct) [PMID 28877994]; SRC (IntAct) [PMID 28877994]; SRRM2 (IntAct) [PMID 28877994]; SRRT (IntAct) [PMID 28877994]; SSR1 (IntAct) [PMID 28877994].
ZBED1 interacts with SSX2 (IntAct/BioGRID) [PMID 25416956]; SSX2B (IntAct/BioGRID) [PMID 25416956]; STOML2 (IntAct) [PMID 28877994]; STON2 (IntAct) [PMID 28877994]; SUMO1 (BioGRID) [PMID 27068747]; SUMO2 (BioGRID) [PMID 19394292]; TDP2 (BioGRID) [PMID 27068747]; TRAPPC2 (IntAct/BioGRID) [PMID 16189514, 28514442, 32296183, 33961781]; TRAPPC2B (IntAct/BioGRID) [PMID 16189514, 21516116, 28514442, 32296183, 33961781]; TRIML2 (IntAct/BioGRID) [PMID 32296183]; TTC23 (IntAct/BioGRID) [PMID 32296183]; TTR (IntAct/BioGRID) [PMID 21900206]; TULP3 (BioGRID) [PMID 33187986]; TWF1 (BioGRID) [PMID 22939629]; UBE2A (BioGRID) [PMID 22939629]; UBE2I (IntAct/BioGRID/HPRD) [PMID 16189514, 25416956, 27068747, 32296183]; UCHL5 (IntAct/BioGRID) [PMID 25416956]; USP2 (IntAct/BioGRID) [PMID 32296183]; USP22 (IntAct/BioGRID) [PMID 28514442, 33961781]; WDFY2 (IntAct/BioGRID) [PMID 26186194, 28514442, 33961781]; ZHX1 (BioGRID) [PMID 27068747]; ZNF267 (HPRD) [PMID 16189514]; ZNF451 (BioGRID) [PMID 27068747]; ZNF576 (IntAct/BioGRID) [PMID 28514442, 33961781]; ZRANB1 (BioGRID) [PMID 35944360].